Organism: Rattus norvegicus
Source: Alliance of Genome Resources disease annotations
Evidence codes: IEA electronic annotation

Associated genes (1):
- Aldh5a1 (aldehyde dehydrogenase 5 family, member A1): implicated via orthology, IEA based on ALDH5A1 (Hsa)

Disease: succinic semialdehyde dehydrogenase deficiency
A gamma-amino butyric acid metabolism disorder that is characterized by a deficiency of succinic semialdehyde dehydrogenase resulting in elevated levels of gamma-hydroxybutyric acid.
Identifier: DOID:0060175
Synonyms: 4-hydroxybutyric aciduria; 4-hydroxybutyricaciduria; GABA metabolic defect; gamma-hydroxybutyric acidemia; gamma-hydroxybutyric aciduria; SSADH
Parent terms: is a gamma-amino butyric acid metabolism disorder; is a Developmental Disabilities; is a amino acid metabolic disorder
